# env

Organism: Homo sapiens
Source: Harmonizome dataset GeneRIF Biological Term Annotations
Set type: biological term
Association: gene-biological term associations from literature-supported statements describing functions of genes
Measurement: association by literature curation

Genes (38):
AP2M1, BDNF, BST2, BTRC, CANX, CCR5, CD209, CD4, CD63, CD81, CD9, CDK1, CMKLR2, CXCR4, DLG1, ERVFRD-1, ERVK-6, ERVK-7, ERVW-1, FURIN, HLA-B, HYAL2, LGALS3BP, MBL2, MTOR,
NEWENTRY, PLIN3, RAB11FIP1, RAB14, RAC1, SERPINA1, SLC1A4, SLC1A5, SLC2A1, SPRY2, SRSF1, SRSF5, TP53
